Disease: schwannomatosis
Species: Danio rerio
Database: Alliance of Genome Resources disease annotations
Description: A RASopathy characterized by the development of schwannomas or hybrid nerve sheath tumors.
Identifier: DOID:3204
Synonyms: congenital cutaneous neurilemmomatosis; neurilemmomatosis; neurinomatosis; SWN
Parent terms: is a RASopathy; is a neurilemmoma; is a neurofibromatosis
Child terms with annotated genes: schwannomatosis 1 (2); schwannomatosis 2 (1); vestibular schwannomatosis (6)
Evidence codes: IEA electronic annotation

Associated genes (4):
- coq6 (coenzyme Q6 monooxygenase): implicated via orthology, IEA based on COQ6 (Sce)
- lztr1 (leucine zipper like post translational regulator 1): implicated via orthology, IEA based on LZTR1 (Hsa)
- smarcb1a (SWI/SNF related BAF chromatin remodeling complex subunit B1a): implicated via orthology, IEA based on SMARCB1 (Hsa)
- smarcb1b (SWI/SNF related BAF chromatin remodeling complex subunit B1b): implicated via orthology, IEA based on SMARCB1 (Hsa)

Further genes annotated to more specific terms (4):
nf2a, nf2b, vegfaa, vegfab
